# 7-dehydrocholesterol reductase activity

Organism: Gallus gallus
Source: Gene Ontology annotations
Aspect: molecular function
Evidence codes: IBA biological aspect of ancestor; IEA electronic annotation

Catalysis of the reaction: cholesterol + NADP+ = 7-dehydrocholesterol + H+ + NADPH.

Genes annotated directly (1):
- DHCR7 (7-dehydrocholesterol reductase): enables, IEA; IBA

Identifier: GO:0047598
Parent terms: is a oxidoreductase activity, acting on the CH-CH group of donors, NAD or NADP as acceptor
